Organism: Homo sapiens
Source: TFLink, small- and large-scale evidence

Targets (10):
RNPS1, MAPK8IP2, EEF1A1, SCRT1, HTR5A, GLRA1, EP300, PLSCR4, CARMIL2, CHRNB2

Transcription factor: SIGMAR1 (sigma receptor chaperone 1)
